Disease: Abnormal form of the vertebral bodies
Species: Homo sapiens
Database: DisGeNET, all sources
UMLS: C1839326
Class: Finding

Score 0.1 to 0.3 (89):
ACP5, AKT1, APC, ARL3, CHN1, COL11A1, COL11A2, CTBP1, DHCR7, SLC26A2, ELN, ERF, FBN1, FGFR1, FGFR3, FGFR2, FLI1, FLII, FLNA, GJA1, GLE1, GTF2I, LETM1, LFNG, LIMK1,
LRP4, LRP5, MMP2, MMP14, MPL, NEU1, NOTCH3, P4HB, PDE4D, PRKAR1A, PTEN, RFC2, RPS6KA3, SKI, MAP3K7, TBXAS1, TWIST1, VDR, CLIP2, WHCR, NSD2, NELFA, BAZ1B, CHST3, GTF2IRD1,
CEP104, KIAA0586, SEC24D, MAFB, SF3B4, PIBF1, DEAF1, DLL3, RAI1, CPLX1, IQSEC2, KATNIP, TBL2, B9D1, FGFRL1, AHI1, MKS1, INPP5E, TRPV4, FKBP10, PIEZO2, SMOC1, TMEM237, CPLANE1, TCTN1,
CSPP1, TCTN2, ARMC9, ANTXR1, COL25A1, HES7, TMEM67, CEP41, RIPPLY2, MESP2, CEP120, ARL13B, HYLS1, RNU4ATAC
